# agenesis of the corpus callosum with peripheral neuropathy

Organism: Rattus norvegicus
Source: Rat Genome Database disease ontology annotations
Evidence codes: ISO sequence orthology; ISS sequence or structural similarity

A neurodegenerative disease characterized by autosomal recessive inheritance with early onset of severe sensory-motor polyneuropathy, variable degree of agenesis of the corpus callosum, amyotrophy, hypotonia, and cognitive impairment that has material basis in homozygous or compound heterozygous mutation in the SLC12A6 gene on chromosome 15q14.

Genes annotated directly (2):
- Cln6 (CLN6, transmembrane ER protein): ISO from ClinVar PMID:25741868
- Slc12a6 (solute carrier family 12, member 6): ISO from CTD; ISO from OMIM; ISO from ClinVar PMID:12368912; 2 more

Identifier: DOID:0090003
Synonyms: ACCPN; agenesis of corpus callosum with neuronopathy; agenesis of corpus callosum with peripheral neuropathy; Agenesis of Corpus Callosum with Polyneuropathy; Andermann syndrome; Charlevoix disease
Parent terms: is a autosomal recessive disease; is a neurodegenerative disease; is a neuropathy; is a Agenesis of Corpus Callosum
